Choanal atresia
Homo sapiens, PanelApp Australia gene panels (green: diagnostic grade; amber: borderline; red: low evidence)

This panel contains genes associated with choanal atresia, with or without additional malformations, with thanks to Genomics England PanelApp for the original design of this panel.

Parent terms: is a Dysmorphic and congenital abnormality syndromes

Genes on the panel (17):
- SEMA3E (semaphorin 3E): red, (monoallelic; CHARGE syndrome, MIM# 214800; MONDO:0008965) PMID:15235037 PMID:31691538
- TXNL4A (thioredoxin like 4A): green, (biallelic; Burn-McKeown syndrome, MIM#	608572; Choanal atresia - deafness - cardiac defects - dysmorphism syndrome, MONDO:0012064) PMID:25434003
- EFTUD2 (elongation factor Tu GTP binding domain containing 2): green, (monoallelic; Mandibulofacial dysostosis, Guion-Almeida type	MIM#610536; MONDO:0012516) PMID:22305528
- CTNND1 (catenin delta 1): green, (monoallelic; Blepharocheilodontic syndrome 2, MIM# 617681; MONDO:0040503) PMID:32196547
- FAM20C (FAM20C golgi associated secretory pathway kinase): green, (biallelic; Raine syndrome, MIM# 259775; MONDO:0009821) PMID:25974638 PMID:19250384
- SMCHD1 (structural maintenance of chromosomes flexible hinge domain containing 1): green, (monoallelic; Bosma arhinia microphthalmia syndrome, MIM#	603457; Arhinia, choanal atresia, microphthalmia MONDO:0011323) PMID:28067909
- SPINT2 (serine peptidase inhibitor, Kunitz type 2): green, (biallelic; Diarrhoea 3, secretory sodium, congenital, syndromic, MIM#	270420; MONDO:0010036) PMID:19185281 PMID:20009592
- CHD7 (chromodomain helicase DNA binding protein 7): green, (monoallelic; CHARGE syndrome, MIM# 214800; MONDO:0008965)
- PTPN14 (protein tyrosine phosphatase non-receptor type 14): amber, (biallelic; Choanal atresia and lymphoedema, MIM#613611; MONDO:0013324) PMID:20826270
- AXIN2 (axin 2): red, (monoallelic; Oligodontia-colorectal cancer syndrome (MIM#608615)) PMID:42429102
- KMT2D (lysine methyltransferase 2D): green, (monoallelic; Kabuki syndrome 1, MIM#	147920) PMID:27991736 PMID:24705355
- FGFR3 (fibroblast growth factor receptor 3): green, (monoallelic; Crouzon syndrome with acanthosis nigricans	612247) PMID:20199409 PMID:17935505
- USP9X (ubiquitin specific peptidase 9 X-linked): green, (x-linked; Intellectual developmental disorder 99 MIM#300919; syndromic, female-restricted Intellectual developmental disorder 99 MIM#300968) PMID:26833328 PMID:33638286
- FGFR2 (fibroblast growth factor receptor 2): green, (both monoallelic and biallelic; Apert syndrome 101200; Antley-Bixler syndrome without genital anomalies or disordered steroidogenesis 207410)
- RERE (arginine-glutamic acid dipeptide repeats): green, (monoallelic; Neurodevelopmental disorder with or without anomalies of the brain, eye, or heart, MIM#	616975) PMID:27087320 PMID:29330883
- SHH (sonic hedgehog signaling molecule): green, (monoallelic; Single median maxillary central incisor, MIM#	147250)
- FOXE1 (forkhead box E1): green, (biallelic; Bamforth-Lazarus syndrome, MIM# 241850; MONDO:0009437) PMID:20453517 PMID:24219130
